# PMC5869700 F6

Organism: Homo sapiens
Source: Enrichr library PFOCR Pathways 2023
Set type: genes read from a pathway figure of a published paper
Resource: https://pfocr.wikipathways.org/

Genes (26):
TLR8, TLR3, TLR4, IL6, TLR5, LBP, JUN, TAB1, MYD88, TIRAP, TLR6, MYC, NFKBIA, STAT1, CD40, CTSK, TLR1, TLR9, IRAK1, TLR2, TLR7, RAC1, IRAK4, UNK, FADD,
TAB2

Study: PMC5869700
